# increased ascospore wall thickness

Organism: Schizosaccharomyces pombe
Source: PomBase single-locus phenotype annotations

A physical cellular phenotype in which the outer surface of the ascospore wall is thicker than normal.

Genes whose perturbation gives this phenotype (3):
- crp79 (poly(A)-binding protein Crp79): crp79delta (deletion, microscopy) PMID:33202882
- mug28 (RNA-binding protein Mug28, implicated in mRNA processing): mug28delta (deletion, microscopy) PMID:20410137
- syb1 (synaptobrevin family receptor): syb1-C98R (amino_acid_mutation, Knockdown, microscopy) PMID:23709180

Identifier: FYPO:0004926
Synonyms: increased spore wall thickness; thick ascospore wall; thickened spore wall
Parent terms: is a abnormal ascospore wall morphology
